Organism: Homo sapiens
Source: miEAA, GO Annotations indirect mature

microRNAs (144):
hsa-miR-106b-5p, hsa-miR-1180-5p, hsa-miR-1233-5p, hsa-miR-124-3p, hsa-miR-1251-5p, hsa-miR-1273h-3p, hsa-miR-130a-3p, hsa-miR-130b-3p, hsa-miR-1343-5p, hsa-miR-138-5p, hsa-miR-143-5p, hsa-miR-148a-3p, hsa-miR-148b-3p, hsa-miR-149-3p, hsa-miR-151a-5p, hsa-miR-152-3p, hsa-miR-155-5p, hsa-miR-181c-3p, hsa-miR-191-5p, hsa-miR-194-3p, hsa-miR-196a-3p, hsa-miR-19a-3p, hsa-miR-19b-3p, hsa-miR-204-5p, hsa-miR-211-5p,
hsa-miR-2110, hsa-miR-2115-3p, hsa-miR-218-5p, hsa-miR-27a-3p, hsa-miR-27b-3p, hsa-miR-27b-5p, hsa-miR-301a-3p, hsa-miR-301b-3p, hsa-miR-30a-5p, hsa-miR-30c-1-3p, hsa-miR-30c-2-3p, hsa-miR-3120-3p, hsa-miR-3125, hsa-miR-3128, hsa-miR-3150a-3p, hsa-miR-3157-5p, hsa-miR-3165, hsa-miR-3166, hsa-miR-3175, hsa-miR-320a-3p, hsa-miR-3529-3p, hsa-miR-3616-3p, hsa-miR-3666, hsa-miR-369-3p, hsa-miR-374a-5p,
hsa-miR-374b-5p, hsa-miR-376b-5p, hsa-miR-376c-5p, hsa-miR-3916, hsa-miR-3928-3p, hsa-miR-3937, hsa-miR-3942-5p, hsa-miR-409-5p, hsa-miR-423-5p, hsa-miR-4267, hsa-miR-4295, hsa-miR-4426, hsa-miR-4436b-3p, hsa-miR-4446-5p, hsa-miR-4456, hsa-miR-4481, hsa-miR-450a-2-3p, hsa-miR-4514, hsa-miR-451a, hsa-miR-454-3p, hsa-miR-4632-5p, hsa-miR-4640-5p, hsa-miR-4647, hsa-miR-4648, hsa-miR-4662b,
hsa-miR-4691-3p, hsa-miR-4692, hsa-miR-4703-5p, hsa-miR-4726-5p, hsa-miR-4728-5p, hsa-miR-4745-5p, hsa-miR-4746-3p, hsa-miR-4755-3p, hsa-miR-4755-5p, hsa-miR-4771, hsa-miR-4779, hsa-miR-487a-5p, hsa-miR-487b-5p, hsa-miR-5004-5p, hsa-miR-5006-3p, hsa-miR-503-5p, hsa-miR-513a-5p, hsa-miR-517-5p, hsa-miR-518a-5p, hsa-miR-520d-5p, hsa-miR-524-5p, hsa-miR-527, hsa-miR-544a, hsa-miR-545-3p, hsa-miR-548ao-5p,
hsa-miR-548at-5p, hsa-miR-548ax, hsa-miR-5692b, hsa-miR-5692c, hsa-miR-623, hsa-miR-6499-3p, hsa-miR-6501-3p, hsa-miR-6721-5p, hsa-miR-6731-5p, hsa-miR-6735-5p, hsa-miR-6741-3p, hsa-miR-6763-5p, hsa-miR-6776-5p, hsa-miR-6778-5p, hsa-miR-6785-5p, hsa-miR-6788-5p, hsa-miR-6810-5p, hsa-miR-6817-3p, hsa-miR-6825-5p, hsa-miR-6832-3p, hsa-miR-6857-5p, hsa-miR-6859-5p, hsa-miR-6862-3p, hsa-miR-6873-3p, hsa-miR-6878-5p,
hsa-miR-6879-5p, hsa-miR-6880-5p, hsa-miR-6883-5p, hsa-miR-6894-5p, hsa-miR-6895-5p, hsa-miR-7110-3p, hsa-miR-7114-3p, hsa-miR-7154-3p, hsa-miR-765, hsa-miR-766-5p, hsa-miR-7843-5p, hsa-miR-7847-3p, hsa-miR-7973, hsa-miR-8071, hsa-miR-8085, hsa-miR-92a-3p, hsa-miR-92b-5p, hsa-miR-939-5p, hsa-miR-95-5p

microRNA set: nuclear outer membrane-endoplasmic reticulum membrane network (GO:0042175)
